microRNA set: negative regulation of Schwann cell proliferation involved in axon regeneration (GO:1905045)
Species: Homo sapiens
Database: miEAA, GO Annotations indirect mature

microRNAs (72):
- hsa-miR-1-3p
- hsa-miR-101-3p
- hsa-miR-124-3p
- hsa-miR-1253
- hsa-miR-1257
- hsa-miR-1262
- hsa-miR-1288-5p
- hsa-miR-133a-3p
- hsa-miR-1827
- hsa-miR-206
- hsa-miR-20a-5p
- hsa-miR-219a-2-3p
- hsa-miR-219b-3p
- hsa-miR-221-3p
- hsa-miR-222-3p
- hsa-miR-2682-5p
- hsa-miR-299-5p
- hsa-miR-29b-2-5p
- hsa-miR-3173-3p
- hsa-miR-3179
- hsa-miR-3202
- hsa-miR-34b-5p
- hsa-miR-3612
- hsa-miR-3684
- hsa-miR-3919
- hsa-miR-3929
- hsa-miR-4271
- hsa-miR-4330
- hsa-miR-4450
- hsa-miR-4478
- hsa-miR-4484
- hsa-miR-449c-5p
- hsa-miR-4504
- hsa-miR-4667-5p
- hsa-miR-4695-5p
- hsa-miR-4700-5p
- hsa-miR-4701-3p
- hsa-miR-4709-3p
- hsa-miR-4716-3p
- hsa-miR-4725-3p
- hsa-miR-4747-5p
- hsa-miR-5002-5p
- hsa-miR-5100
- hsa-miR-5191
- hsa-miR-5195-5p
- hsa-miR-5196-5p
- hsa-miR-5197-3p
- hsa-miR-548an
- hsa-miR-5571-5p
- hsa-miR-6077
- hsa-miR-613
- hsa-miR-625-5p
- hsa-miR-650
- hsa-miR-651-3p
- hsa-miR-659-3p
- hsa-miR-6736-5p
- hsa-miR-6768-3p
- hsa-miR-6776-5p
- hsa-miR-6780b-5p
- hsa-miR-6794-5p
- hsa-miR-6852-5p
- hsa-miR-6857-5p
- hsa-miR-6873-5p
- hsa-miR-6891-5p
- hsa-miR-7161-3p
- hsa-miR-765
- hsa-miR-7851-3p
- hsa-miR-8066
- hsa-miR-8089
- hsa-miR-9-5p
- hsa-miR-93-5p
- hsa-miR-9500
